GO term: protein histidine kinase activity
Species: Sus scrofa
Database: Gene Ontology annotations
Description: Catalysis of the reaction: ATP + protein L-histidine = ADP + protein phospho-L-histidine.
Identifier: GO:0004673
Synonyms: histidine kinase activity; protein-histidine kinase activity
Parent terms: is a protein kinase activity; is a phosphotransferase activity, nitrogenous group as acceptor
Aspect: molecular function
Evidence codes: IEA electronic annotation; ISS sequence or structural similarity

Genes annotated directly (1):
- NME2 (NME/NM23 nucleoside diphosphate kinase 2): enables, IEA; ISS

Genes annotated directly: enables, IEA (4):
- NME1 (NME/NM23 nucleoside diphosphate kinase 1)
- NME3 (NME/NM23 nucleoside diphosphate kinase 3)
- NME4 (NME/NM23 nucleoside diphosphate kinase 4)
- NME6 (NME/NM23 nucleoside diphosphate kinase 6)
